Organism: Homo sapiens
Source: TISSUES (Jensen lab), knowledge channel; confidence from 1 to 5
Aspect: BrendaTissueOBO

Genes annotated directly: confidence 4, UniProtKB-RC (29):
A8K0M9_HUMAN AKAP7 ASB4 C11orf68 CENPU CNNM3 FAM174A GTF2H5 IL22RA1 KHDC4 KIF21A KRT222 LARP6 LNPK MAGT1 NRN1 PCP4 PHACTR4 RHBDL2 RNASEK RPS3 SH3KBP1 SLC25A40 SLC7A6OS STAR
TBL1XR1 TERF2 TMEM132E TTC21B

Term: adrenal cortex
The outer portion of the adrenal glands that produces several steroid hormones, including cortisol and aldosterone.
Identifier: BTO:0000045
Parent terms: part of adrenal gland
